Gene set: BICR 22
Species: Homo sapiens
Database: Enrichr library DepMap WG CRISPR Screens Sanger CellLines 2019
Set type: genes whose CRISPR knockout reduces the fitness of a cancer cell line
Resource: https://depmap.org/

Genes (191):
ADAR, AIFM1, AIRIM, AK2, ALG13, ANKMY2, ARHGAP11A, ATP5F1C, ATP5MGL, ATP5MJ, ATP5PD, BLM, BNIP3, BOLA3, BRD7, BUD13, C2orf76, C6orf89, CCDC12, CCDC174, CCNB1, CCNC, CENPT, CFAP20, CHMP5,
CMIP, COA5, COIL, COX19, COX20, CTAGE9, CWF19L2, DAP, DAXX, DCP2, DDX11, DDX50, DDX51, DEFB129, DNAAF10, DNAJC11, DNAJC19, DNAJC9, DPAGT1, EDF1, EEF1G, EFR3A, EIF4E2, FAM133B, FAM25A,
FAM91A1, FAR2, FEN1, GAR1, GFPT1, GOLT1B, GPX4, GTF2H2, GTF3C3, H2AB1, H2AC7, H2BC12, H4C11, HEPN1, HGS, HIKESHI, HMGN1, HNRNPA2B1, HNRNPF, HNRNPM, HSCB, HUS1, HYOU1, IFNA4, IFNL2,
IKBKG, IL3, IQCB1, IRF2, KCTD9, KIAA1143, KLF16, KRTAP4-4, KRTAP4-7, KRTAP9-2, LAGE3, MAP3K7, MARK2, MCPH1, METTL15, MMS19, MPHOSPH8, MRE11, MRPL10, MRPL18, MRPL23, MRPL41, MRPL45, MRPL48, MTPAP,
MTRF1L, MYH9, NAE1, NARS2, NBAS, NELFE, NIT2, NOC4L, NRBF2, NSMCE2, NSMCE3, NSMCE4A, NUMA1, NXT1, PA2G4, PAF1, PAK2, PAPOLA, PARL, PAXBP1, PGK1, PHGR1, PLA2G10, POLR1D, POLR1E,
POLR2M, POT1, PPIL1, PPP1CA, PPP2CA, PPP2R2A, PPP3CB, PRCC, PRKRIP1, PTMS, RAB6A, RAP1B, RBM18, REV3L, RFC1, RMI1, RPRD1B, SDHD, SHLD2, SHQ1, SLC25A38, SLC25A46, SMS, SNRPC, SPANXN2,
SRP72, SRPRB, STN1, STX5, SUCLA2, SUPT4H1, TAF1D, TAMM41, TFAM, TFDP1, TIPARP, TLK2, TOMM20, TPI1, TPRKB, TTC19, TUBB4B, TUBG2, TXNRD1, TYMS, UBA3, UBA5, UFC1, UGT1A5, UQCRC2,
UQCRH, UQCRQ, URM1, USP18, USP7, VPS37A, VTI1B, WBP1, WDR74, WWTR1, YARS2, YWHAE, YY1, ZNF212, ZNF431, ZRSR2
